# CCR4-NOT complex (GO:0030014)

Organism: Mus musculus
Source: miEAA, GO Annotations indirect mature

microRNAs (26):
- mmu-miR-3473a
- mmu-miR-5114
- mmu-miR-17-5p
- mmu-miR-19b-3p
- mmu-miR-324-3p
- mmu-miR-129-5p
- mmu-miR-495-3p
- mmu-miR-882
- mmu-miR-1958
- mmu-miR-15a-5p
- mmu-miR-149-5p
- mmu-miR-1192
- mmu-miR-1964-5p
- mmu-miR-26a-5p
- mmu-miR-185-5p
- mmu-miR-29a-3p
- mmu-miR-136-5p
- mmu-miR-7b-5p
- mmu-miR-24-3p
- mmu-let-7b-5p
- mmu-miR-703
- mmu-miR-190a-5p
- mmu-miR-694
- mmu-miR-301b-3p
- mmu-miR-223-3p
- mmu-miR-124-3p
